Prunus persica: curated Gene Ontology annotations
Source: UniProt-GOA
Evidence codes: IEP expression pattern; IMP mutant phenotype; ISS sequence or structural similarity; NAS non-traceable author statement; TAS traceable author statement

defense response (biological process, GO:0006952)
- P83343 (Pathogenesis-related protein PR-4): involved in, IEP PMID:11847241
- P83335 (Thaumatin-like protein 2): involved in, IEP PMID:11847241
- P83332 (Thaumatin-like protein 1): involved in, IEP PMID:11847241

morphogenesis of a branching structure (biological process, GO:0001763)
- TAC1 (Protein TILLER ANGLE CONTROL 1): involved in, IMP PMID:23663106

phyllotactic patterning (biological process, GO:0060771)
- TAC1: involved in, IMP PMID:23663106

positive gravitropism (biological process, GO:0009958)
- DRO1 (Protein DEEPER ROOTING 1): involved in, IMP PMID:28029738

removal of superoxide radicals (biological process, GO:0019430)
- SOD (Superoxide dismutase [Mn], mitochondrial): involved in, NAS PMID:12073034

mitochondrial matrix (cellular component, GO:0005759)
- SOD: located in, ISS

hydrolase activity, acting on glycosyl bonds (molecular function, GO:0016798)
- P83344 (Putative beta-D-xylosidase): enables, TAS PMID:11847241

superoxide dismutase activity (molecular function, GO:0004784)
- SOD: enables, NAS PMID:12073034
